store-operated calcium channel activity (GO:0015279)
Rattus norvegicus, miEAA, GO Annotations indirect mature

microRNAs (2):
- rno-miR-135a-5p
- rno-miR-26b-5p
